Organism: Xenopus tropicalis
Source: Gene Ontology annotations
Aspect: biological process
Evidence codes: IBA biological aspect of ancestor; IEA electronic annotation

Genes annotated directly (1):
- LOC116410271 (uncharacterized LOC116410271): involved in, IBA

Genes annotated directly: acts upstream of or within, IEA (7):
- LOC100486481 (interferon-induced protein with tetratricopeptide repeats 5)
- LOC116407923 (interferon alpha-4-like)
- ifn4 (type I intron-contaning interferon 4)
- LOC116407943 (uncharacterized LOC116407943)
- LOC116408033 (interferon omega-1-like)
- ifngr1 (interferon gamma receptor 1)
- LOC116407924 (interferon alpha-3-like)

Further genes annotated to more specific terms (141):
agbl5, dhx15, dhx58, ifih1, ifit1b, ifit5, ifit5 (provisional), ifnl3, ifnl3.4, LOC100329164, LOC100486775, LOC100486954, LOC100487072, LOC100487106, LOC100488000, LOC100488861, LOC100489068, LOC100489379, LOC100489487, LOC100489639, LOC100489697, LOC100489864, LOC100490328, LOC100490513, LOC100491243,
LOC100491764, LOC100491920, LOC100491979, LOC100492973, LOC100492977, LOC100493140, LOC100493150, LOC100493300, LOC100493468, LOC100493962, LOC100494464, LOC100494585, LOC100494780, LOC100495443, LOC100495722, LOC100495885, LOC100495931, LOC100495962, LOC100496194, LOC100496318, LOC100496627, LOC100497860, LOC100498172, LOC101730243, LOC101730305,
LOC101730417, LOC101730829, LOC101730950, LOC101731211, LOC101731350, LOC101732105, LOC101732446, LOC101732506, LOC101732705, LOC101733644, LOC101734035, LOC101734074, LOC101734678, LOC101734683, LOC101734966, LOC101735168, LOC105945150, LOC105945218, LOC105945624, LOC105945814, LOC105946032, LOC105947074, LOC105947078, LOC105947556, LOC108644458,
LOC108644814, LOC108644876, LOC108645149, LOC108645161, LOC116406862, LOC116407504, LOC116407558, LOC116407559, LOC116407621, LOC116407927, LOC116407931, LOC116408230, LOC116408231, LOC116408234, LOC116408235, LOC116408236, LOC116408237, LOC116408238, LOC116408241, LOC116408242, LOC116408243, LOC116408245, LOC116408247, LOC116408362, LOC116408364,
LOC116408365, LOC116408935, LOC116408941, MGC79670, mid1l2, morc3, mx1, prf1, rigi, rsad2, samhd1, stat1, stat4, sting1, tlr3, tlr7, tlr8, tlr9, trim14, trim21, trim25, trim27, trim39l, trim39l.3, trim47,
trim65, trim8, XB5729271, XB5729975, XB5759442, XB5762393, XB5765006, XB5772270, XB5783657, XB5796700, XB5836359, XB5836481, XB5960628, XB5998702, zbp1, zdhhc1

GO term: response to virus
Any process that results in a change in state or activity of a cell or an organism (in terms of movement, secretion, enzyme production, gene expression, etc.) as a result of a stimulus from a virus.
Identifier: GO:0009615
Synonyms: response to viruses
Parent terms: is a response to other organism
Child terms with annotated genes: defense response to virus (142)
